Gene set: zoledronic
Species: Homo sapiens
Database: Harmonizome dataset GeneRIF Biological Term Annotations
Set type: biological term
Association: gene-biological term associations from literature-supported statements describing functions of genes
Measurement: association by literature curation

Genes (9):
CCN1, FDPS, FOXO3, MMP2, MMP9, STAT1, STEAP1, TLR4, VEGFA
